# ZNF292 human tf ARCHS4 coexpression

Organism: Homo sapiens
Source: Enrichr library ARCHS4 TFs Coexp
Set type: genes whose expression correlates most with the named gene across public RNA-seq samples
Resource: http://amp.pharm.mssm.edu/archs4

Genes (299):
PCDHA14, PPIP5K2, DYNAP, ZNF891, SCAI, GPATCH2L, ALG11, RP11-484L7.2, MYEF2, RNFT2, TRIM2, CTD-2554C21.2, ANKRD36B, NXNL2, PPP1R9A, VPS13B, ZNF621, ANKRD12, ZBTB25, EPM2AIP1, ZC3H8, ZNF791, ZNF677, UGGT2, ZNF789,
FRYL, FER1L5, RIC3, ZNF37BP, UBE2Q2P2, ZNF844, RO60, LDHAL6CP, SFT2D2, NREP, ANKRD36, PCDHB9, TUT4, KIR3DX1, SYNE2, SRD5A1, PRPF39, RP11-307A17.2, ZNF605, RP11-749H20.3, PIK3C3, ZMYM5, ZNF117, ZNF462, BRWD1,
TCF4, RP11-15G8.1, ZNF480, FNBP1L, CCDC30, ZNF333, SOX4, RP11-54D18.4, SNTG1, ZNF814, CEP97, PLEKHA5, TRIM13, ADAMTSL3, RFX2, EFCAB6, TUBA1A, ZNF254, ADAM32, PCDHA10, LRP2BP, PUS7L, DAAM1, TNRC6B, UBA6,
KIF3A, ANKRD36C, BLTP1, CHD2, ZNF37A, SLC44A5, TLL2, RSPRY1, CEP78, MARCHF6, DMBT1L1, TCAF2, PHIP, ARL17B, CCDC88A, DUSP11, MDM4, GSTO2, ZNF674, NBEA, CSRNP3, HSF2, ZNF84, SPIRE2, PAAF1,
RNF170, CCDC90B, PCNX4, ERCC6L2, ATRX, TMEM106B, DCC, RP4-635E18.9, PCDHA9, HYCC2, IRAK1BP1, RGPD6, VEZT, ARID1B, CCDC122, RP5-1000K24.2, CLK1, KCNV1, MORN4, MAP1B, MPPED2, TEX9, MRFAP1L1, FBXL2, KIF21A,
SETBP1, ELAVL4, ZNF519, RPAP2, TM2D3, AKR1B15, SHPRH, MAP2, KIDINS220, MAB21L3, ZNF8, AGO3, FZD3, BMS1P1, HTN3, ABHD18, LRRC7, LINC02210, MAGI2, RP11-382A20.3, GPRASP3, ATP9B, ZNF708, ABI2, RUFY3,
ODF2L, AMN1, CSMD2, CXADR, DCDC1, ZNF793, STK33, SRGAP1, KMT2E, HCAR1, AP006285.1, PAK5, ANKRD36BP2, PPP5D1P, RP11-646I6.3, MTMR7, MPV17L, KIAA1549, ZSCAN30, GNG2, IFT81, FAM228B, HDAC2, BLOC1S6, SENP7,
VPS13C, DDHD1, ZBTB37, SLFN12L, FGF13, AP3B2, FSD1L, GPR137C, ZNF431, PTBP2, N4BP2L2, ZNF713, REV3L, TIA1, SCN3B, ZNF714, SRSF11, HFM1, TCERG1, ZNF382, HELB, SLC2A11, ZDHHC15, TIGD1, INA,
CREB1, AP006285.2, CACNA1E, NEMF, PCDHA4, TMEM212, RP11-111M22.2, RUFY2, RP11-226E21.4, CHD7, RFX3, KLHL7, TP53BP1, NOPCHAP1, MAPK8, SREK1, MIPOL1, HECW1, SPATA6L, CYP46A1, BAZ2B, LCORL, NOVA1, POU5F2, ZNF264,
RICTOR, ASB3, HTN1, TBC1D32, GRM7, ZNF33A, ZNF280D, TBCK, FOXG1, WSB1, MORC4, TTC3, AC156455.2, ASTN2, SRGAP3, BEX1, AC008565.1, NSD3, ZC2HC1A, NEDD4, EFHC1, SCN3A, RP1-76C18.1, JAKMIP2, FSIP2,
GSTA4, CCDC144A, STKLD1, CFAP97D1, OR7D2, INTU, ARID4A, BPTF, NUGGC, F2RL3, MLLT11, ZFP14, SANBR, ORC4, ZNF626, WDPCP, PAK3, ZNF471, GNG4, C12orf76, CHRNA7, GTF2IRD2, RGPD5, KMT2C, RP11-455G16.1,
ASXL3, MBD5, LRRC49, CROCCP3, CHD9, KIAA1328, FRK, RP11-722G7.1, STMN1, PKD1L2, ZNF91, SSBP2, KLHL24, TMEM68, LHFPL5, DPYSL2, PNISR, RP11-153M7.3, RP11-1023L17.1, CFAP69, RP3-449O17.1, OLA1P3, SOX11, TFAP4
